ZFPM2 (zinc finger protein, FOG family member 2)
Homo sapiens, ChEA3 tissue library, cervix

Content: genes co-expressed with the factor in samples of this tissue

Co-expressed genes (299):
ANKRD18A, SNX18P3, HUNK, ATP10B, RP11-124L9.2, NCBP3, CAPS2, RP5-916O11.3, RP11-453N18.1, TTN, NUTM2D, SMG1P7, GADL1, OFD1P17, RP11-274J7.3, COL27A1, RP11-74D7.1, TEX9, BMS1P1, CFAP69, DOCK1, SPDYE2, ZNF462, NAV2, HNRNPMP1,
SMG1P1, OGN, YPEL4, NBEA, TPCN2, ZNF471, SPECC1L, YLPM1, NOTCH2NLA, SARM1, RP11-290L1.4, GPR135, EDDM3CP, RP11-162A12.3, FGF13, UNC80, CSPG4P12, IGFL4, ZNF827, DDX18P5, APOL4, AP000769.1, STK33, DELEC1, RP11-180P8.5,
TACR1, VPS13B, GSTM2, QRSL1P3, SMG1P4, TAS2R30, SLC22A25, SMG1, CYP4A22, NPAP1, ZNF280D, NPIPB4, NPIPB9, GPATCH2L, SMG1P3, RP1-145M24.1, MTHFD1P1, AKAP13, ZNF124, FRY, LRRC37A4P, WDFY3, LRRC37A17P, LDHAL6CP, B4GALNT2,
RP11-170N16.2, AC016549.1, NANOGP4, RP11-188C12.2, SCUBE3, WHAMMP3, TIMM23B, RP11-1174L13.2, DIAPH2, BLOC1S6, ALMS1, POTEC, SPIN2A, TNPO1P1, HSD17B2, ORC4, RNF113B, RP11-347C12.1, CDKL5, TMEM182, SMG1P6, SMG1P2, CTD-2083E4.5, INTU, SF3A3P1,
TANC2, ARID1B, TTC28, PTPRG, NANOGP5, DUXAP9, RP11-9J18.1, ERVW-1, NUTM2G, RP11-75A9.3, LRP2BP, OPHN1, RAB11FIP1P1, RBBP4P1, ZKSCAN2, PLEKHA5, AP000347.2, C22orf39, RP11-216N14.7, NPAS2, ZFAT, PTEN, CTC-463N11.1, MLYCD, SZT2,
PRSS48, LRIG2, CCDC122, SMG1P5, SKINT1L, CKMT2, LDHAL6B, EFCAB3, BMS1P22, KNOP1P2, LRRC4, FRMD5, FBXW8, LOXL4, PRDM5, NUTM2E, RP11-551L14.4, CTD-2311M21.2, KRT20, U51561.1, LCOR, EFCAB6, TANC1, ARHGAP11B, TIGD1,
ANKRD36C, CEP192, RP11-472I20.6, RLIMP1, HERC1, OMD, LINC00680, NDRG4, EDRF1, AC007256.5, TPST2P1, RP11-19G24.1, RPL7P14, IL17RA, AC010240.2, RPL7P21, SULT1C5P, DGCR8, LRRC37A2, KLHL22, NBPF19, BCLAF3, MACF1, GUSBP2, SHMT1P1,
RP11-22B10.3, RP11-393I2.2, HERC2P9, ANKRD36BP2, LA16C-431H6.6, RP11-974F13.5, WTIP, NUTM2B, RPL7AP34, RP11-603K19.1, THADA, KRT18P15, UBR1, H2AP, SPG11, CYP4F30P, PLN, AL023806.1, KANSL1, OR11A1, SSBP2, TNRC6A, TMEM45A, CEP295NL, POTEB,
PEAK1, CLMN, RP11-556O9.3, MTMR10, MGA, AKR1B15, SPDYE1, UNC5C, TULP4, ADAM32, FBLN7, WDR70, AC004893.10, KIF7, AP000563.2, AL121578.5, HMGB1P23, PYGO1, PATE4, INO80D, REDIC1, SPTLC3, AC005042.2, CCDC169, MORC4,
PALM2AKAP2, CTD-2146O16.1, POLR1HASP, RP11-834C11.7, CPLANE1, SPDYE16, RPAP2, DDI1, RP11-726G1.1, FRK, OR52T1P, RHOBTB2, TAS2R14, HERC2P3, EEF1B2P7, TAB3, RP11-98J23.1, TTC34, SPDYE5, PAPOLB, TMEM44, BPTF, HERC2, HIF1AN, RP11-173G21.1,
DZIP1L, ANXA13, POTEI, PAPLN, AGO2, SH3GL1P2, HECTD4, LARP4P, NRIP2, FAM241A, RPSAP51, KRT12, MDN1, TYRO3P, ULK4P1, ZNF415P1, FAM47E, TRIO, JAKMIP3, TAS2R19, SHC4, RDH16, NLK, PHLPP2, NFAT5,
HELLS, CCDC171, L3MBTL1, NOPCHAP1, FAM228B, VPS26BP1, RP5-966M1.4, RALGAPA1, CECR7, TAS2R18P, DDHD1, RP11-411G7.2, OVOS2P, RPL12P31, CENPP, L3HYPDH, TAF1, CDC42BPA, YY1P1, RAB5CP1, CTD-2012J19.1, WHAMMP2, ITFG2, RP4-800M22.2
